autosomal recessive cerebral arteriopathy with subcortical infarcts and leukoencephalopathy 1
Caenorhabditis elegans, Alliance of Genome Resources disease annotations

A CADASIL characterized by the onset of neurologic symptoms in infancy or early childhood that has material basis in homozygous or compound heterozygous mutations in the NOTCH3 gene on chromosome 19p13.

Identifier: DOID:0061227
Synonyms: CARASIL1
Parent terms: is a autosomal recessive disease; is a CADASIL; is a cerebral infarction; is a Leukoencephalopathies
Evidence codes: IEA electronic annotation

Associated genes (1):
- lin-12 (lin-12/Notch intracellular domain): implicated via orthology, IEA based on NOTCH3 (Hsa)
